GO term: diphosphomevalonate decarboxylase activity
Species: Mus musculus
Database: Gene Ontology annotations
Description: Catalysis of the reaction: (R)-5-diphosphomevalonate + ATP = ADP + CO2 + H+ + isopentenyl diphosphate + phosphate.
Identifier: GO:0004163
Parent terms: is a carboxy-lyase activity
Aspect: molecular function
Evidence codes: IBA biological aspect of ancestor; IDA direct assay; IEA electronic annotation; ISO sequence orthology; ISS sequence or structural similarity

Genes annotated directly (1):
- Mvd (mevalonate (diphospho) decarboxylase): enables, IDA (part of isopentenyl diphosphate biosynthetic process, mevalonate pathway) PMID:11792727; IEA; ISS; IBA; 1 more
